PMC4208652-phy2-2-e12047.pdf-7-SCMH1 SCMH1
Homo sapiens, Enrichr library Rummagene transcription factors

Study: PMC4208652
Set type: gene sets mined from supplementary tables of open-access papers
Resource: https://rummagene.com/

Genes (15):
SCUBE3, SH3GL3, TCP11, DYNC2I1, SPAG1, TBX4, TMED3, TGS1, TRIM25, SOCS2, SV2A, ZBTB38, TBX2, SF3B4, TRIP11
